Organism: Homo sapiens
Source: KEA3, PIPs library
Content: binding partners predicted by PIPs

Interacting proteins (14):
FGR, LYN, EPHB1, BTK, STAT5A, TUBA4A, SLA, STAT1, SH3BP2, EPHB2, BLNK, STAT5B, VAV1, STMN2

Kinase: PAK5 (p21 (RAC1) activated kinase 5)
